# RP11-383C5.4

Organism: Homo sapiens
Source: miEAA, NPInter precursor

microRNAs (3):
- hsa-mir-194-2
- hsa-mir-148b
- hsa-mir-148a
